Organism: Homo sapiens
Source: Enrichr library DisGeNET
Set type: genes associated with a disease
Resource: https://www.disgenet.org

Genes (49):
APC, MLH3, MCM9, EPCAM, PAX5, BRAF, FOXP3, MBD4, TP53, MUC2, MGMT, NR1H2, BAX, SELENOP, BAAT, NF1, PINK1, MSH3, ARID1A, MUTYH, CDX2, PIK3CA, PTGS2, POLE, IKZF1,
MAP3K11, MSH6, HIF1A, IGF2R, MSH2, MUC6, MLH1, TFPI, CHFR, DICER1, KRAS, TGFB1, MUC5AC, ACAD8, CDKN2A, PMS2, ERCC1, CD80, CTNNB1, MRC1, PTEN, TYMS, PMS1, MIR155

Gene set: Turcot syndrome (disorder)
